# T helper2 (Th2) cell, Spleen

Organism: Mus musculus
Source: CellMarker 2.0
Tissue: Spleen
Condition: normal

Marker genes (1):
- Il1rl1 (interleukin 1 receptor-like 1): experiment (PMID 11207266)

Cell Ontology: CL:0000546
Papers: Regulation and function of T1/ST2 expression on CD4+ T cells: induction of type 2 cytokine production by T1/ST2 cross-linking. Journal of immunology (Baltimore, Md. : 1950) 2001 (PMID 11207266)
